thrombocytopenia due to platelet alloimmunization
Xenopus laevis, Alliance of Genome Resources disease annotations

Identifier: DOID:1587
Synonyms: auto-immune thrombocytopenia; immune thrombocytopenia; thrombocytopenia due to immune destruction
Parent terms: is a thrombocytopenia
Evidence codes: IEA electronic annotation

Associated genes (4):
- itga2.L (integrin subunit alpha 2 L homeolog): implicated via orthology, IEA based on ITGA2 (Hsa)
- itga2b.2.L (integrin, alpha 2b (platelet glycoprotein IIb of IIb/IIIa complex, antigen CD41), gene 2 L homeolog): implicated via orthology, IEA based on ITGA2B (Hsa)
- itga2b.S (integrin subunit alpha 2b S homeolog): implicated via orthology, IEA based on ITGA2B (Hsa)
- itgb3.L (integrin subunit beta 3 L homeolog): implicated via orthology, IEA based on ITGB3 (Hsa)
